Organism: Mus musculus
Source: Gene Ontology annotations
Aspect: molecular function
Further genes annotated only to more specific terms: 724
Evidence codes: IEA electronic annotation; ISO sequence orthology; ISS sequence or structural similarity

Genes annotated directly (3):
- Gja1 (gap junction protein, alpha 1): enables, IEA; ISO
- Lasp1 (LIM and SH3 protein 1): enables, ISS; ISO
- S100a6 (S100 calcium binding protein A6 (calcyclin)): enables, ISO; IEA

Genes annotated directly: enables, IEA (7):
Sfxn2, Sfxn5, Sfxn4, Sfxn3, Slc5a5, Sfxn1, Slc4a1

GO term: monoatomic ion transmembrane transporter activity
Enables the transfer of an ion from one side of a membrane to the other.
Identifier: GO:0015075
Synonyms: ion transporter activity
Parent terms: is a transmembrane transporter activity
Child terms with annotated genes: monoatomic ion channel activity (436); monoatomic cation transmembrane transporter activity (613); monoatomic anion transmembrane transporter activity (154); active monoatomic ion transmembrane transporter activity (88)
